blood coagulation, extrinsic pathway
Homo sapiens, Gene Ontology annotations

A protein activation cascade that initiates blood coagulation, starting with a signal from tissue factor (TF), a cell-surface, integral-membrane protein, which converts Factor IX to IXa, and Factor IXa converts Factor X to Xa. Factor Xa then initiates the common pathway.

Identifier: GO:0007598
Synonyms: initiation of blood coagulation cascade, tissue factor pathway
Parent terms: is a protein activation cascade; part of blood coagulation, fibrin clot formation
Aspect: biological process
Evidence codes: NAS non-traceable author statement

Genes annotated directly (3):
- F3 (coagulation factor III, tissue factor): involved in, NAS PMID:18640965
- F5 (coagulation factor V): involved in, NAS PMID:12524220
- F7 (coagulation factor VII): involved in, NAS PMID:12524220; NAS PMID:18640965

Complexes and other annotated entities (3):
- Coagulation factor VIIa complex: involved in, NAS PMID:12524220
- Coagulation factor Va complex: involved in, NAS PMID:12524220
- Coagulation factor VIIa - tissue factor complex: involved in, NAS PMID:18640965
